Organism: Homo sapiens
Source: Harmonizome dataset GeneRIF Biological Term Annotations
Set type: biological term
Association: gene-biological term associations from literature-supported statements describing functions of genes
Measurement: association by literature curation

Genes (69):
- ACKR5 (atypical chemokine receptor 5)
- AGER (advanced glycosylation end-product specific receptor)
- AIRE (autoimmune regulator)
- APOE (apolipoprotein E)
- ARHGEF10 (Rho guanine nucleotide exchange factor 10)
- BDNF (brain derived neurotrophic factor)
- CADM1 (cell adhesion molecule 1)
- CALB2 (calbindin 2)
- CALD1 (caldesmon 1)
- CCKAR (cholecystokinin A receptor)
- CCKBR (cholecystokinin B receptor)
- CDKN2A (cyclin dependent kinase inhibitor 2A)
- CHN1 (chimerin 1)
- CLU (clusterin)
- DHH (desert hedgehog signaling molecule)
- DMPK (DM1 protein kinase)
- ECE1 (endothelin converting enzyme 1)
- ERBB2 (erb-b2 receptor tyrosine kinase 2)
- ERBB3 (erb-b2 receptor tyrosine kinase 3)
- FBN2 (fibrillin 2)
- FMR1 (fragile X messenger ribonucleoprotein 1)
- GAP43 (growth associated protein 43)
- GCG (glucagon)
- GDNF (glial cell derived neurotrophic factor)
- GFRA1 (GDNF family receptor alpha 1)
- GFRA2 (GDNF family receptor alpha 2)
- GRIN1 (glutamate ionotropic receptor NMDA type subunit 1)
- IGF1 (insulin like growth factor 1)
- IL1B (interleukin 1 beta)
- IL31RA (interleukin 31 receptor A)
- ITGA6 (integrin subunit alpha 6)
- ITGB1 (integrin subunit beta 1)
- JAM3 (junctional adhesion molecule 3)
- JUN (Jun proto-oncogene, AP-1 transcription factor subunit)
- KCNMA1 (potassium calcium-activated channel subfamily M alpha 1)
- MPZ (myelin protein zero)
- NF2 (NF2, moesin-ezrin-radixin like (MERLIN) tumor suppressor)
- NGFR (nerve growth factor receptor)
- NIPA1 (NIPA magnesium transporter 1)
- NPY (neuropeptide Y)
- NRG1 (neuregulin 1)
- OPA1 (OPA1 mitochondrial dynamin like GTPase)
- PALS1 (protein associated with LIN7 1, MAGUK p55 family member)
- PMP22 (peripheral myelin protein 22)
- RARB (retinoic acid receptor beta)
- RET (ret proto-oncogene)
- SBF2 (SET binding factor 2)
- SCN10A (sodium voltage-gated channel alpha subunit 10)
- SLC18A3 (solute carrier family 18 member A3)
- SLC2A3 (solute carrier family 2 member 3)
- SLC5A7 (solute carrier family 5 member 7)
- SLC6A2 (solute carrier family 6 member 2)
- SMARCB1 (SWI/SNF related BAF chromatin remodeling complex subunit B1)
- SOD2 (superoxide dismutase 2)
- SPG7 (SPG7 matrix AAA peptidase subunit, paraplegin)
- TAC1 (tachykinin precursor 1)
- TACR2 (tachykinin receptor 2)
- TGFB2 (transforming growth factor beta 2)
- TMEM100 (transmembrane protein 100)
- TRPA1 (transient receptor potential cation channel subfamily A member 1)
- TRPM8 (transient receptor potential cation channel subfamily M member 8)
- TRPV1 (transient receptor potential cation channel subfamily V member 1)
- TRPV3 (transient receptor potential cation channel subfamily V member 3)
- TRPV4 (transient receptor potential cation channel subfamily V member 4)
- TTR (transthyretin)
- VEGFA (vascular endothelial growth factor A)
- VIP (vasoactive intestinal peptide)
- WNT3A (Wnt family member 3A)
- WT1 (WT1 transcription factor)

Gene list: nerves
